YM 218
Homo sapiens, Probes & Drugs

Targets (4):
- AVPR1A (arginine vasopressin receptor 1A): antagonist; biochemical pActivity 9.5; cellular pActivity 9.52
- AVPR2 (arginine vasopressin receptor 2): antagonist; biochemical pActivity 6.4; cellular pActivity 6.42
- OXTR (oxytocin receptor): cellular pActivity 7.15
- AVPR1B (arginine vasopressin receptor 1B): antagonist; biochemical pActivity 4.6; cellular pActivity 4.59
